Connexin-62 (Cx62)
Therapeutic Target Database, literature-reported target

Gene: GJA10
Synonyms: Gap junction alpha-10 protein; CX62
Class: Gap junction-forming connexin
Function: Involved in tracer coupling between horizontal cells of the retina. May play a role in the regulation of horizontal cell patterning. One gap junction consists of a cluster of closely packed pairs of transmembrane channels, the connexons, through which materials of low MW diffuse from one cell to a neighboring cell.

Drugs by highest clinical status
Investigative: octanol (inhibitor)
